GO term: box C/D sno(s)RNA 3'-end processing
Species: Candida albicans SC5314
Database: Gene Ontology annotations
Description: Any process involved in forming the mature 3' end of a box C/D RNA molecule.
Identifier: GO:0000494
Synonyms: box C/D RNA 3' end processing
Parent terms: is a sno(s)RNA 3'-end processing; is a box C/D sno(s)RNA processing
Aspect: biological process
Evidence codes: IBA biological aspect of ancestor

Genes annotated directly (1):
- NOP1 (rRNA methyltransferase): involved in, IBA
